# catecholaminergic polymorphic ventricular tachycardia 3

Organism: Drosophila melanogaster
Source: Alliance of Genome Resources disease annotations
Evidence codes: IEA electronic annotation

A catecholaminergic polymorphic ventricular tachycardia that is characterized by early onset mortality and has material basis in variation in the chromosomal region 7p22-p14.

Associated genes (1):
- Sc2 (Sc2): implicated via orthology, IEA based on TECRL (Hsa)

Identifier: DOID:0060677
Synonyms: CPVT3; CVPT3; TECRL-RELATED CONDITION; TECRL-RELATED DISORDERS
Parent terms: is a catecholaminergic polymorphic ventricular tachycardia
